LINC01419
Homo sapiens, Enrichr library lncHUB lncRNA Co-Expression

Set type: genes whose expression correlates most with the named gene across public RNA-seq samples
Resource: https://amp.pharm.mssm.edu/lnchub/

Genes (100):
A1BG, ABCC6, ABCG5, ABCG8, ADH1A, ADH4, ADH6, AFP, AGXT, AHSG, AKR1C4, AKR1C8, ALB, AMBP, ANGPTL3, APOA1, APOA2, APOB, APOC1, APOC2, APOC3, APOC4-APOC2, APOH, APOM, ARG1,
ASGR1, C2, C8G, CA5A, CCL15, CCL16, CDO1, CHST13, COX7B2, CPN1, DCAF4L2, DCAF8L2, ETFB, F10, F12, F2, F7, FUOM, GALK1, GALT, GBP7, GC, GJB1, GLYCTK, GOLT1A,
HACL1, HSPB9, ITIH1, ITIH2, ITIH3, KNG1, LEAP2, LECT2, MAT1A, MST1, MTTP, NPB, NR1I3, OSGIN1, OTC, PAH, PAQR9, PCYT2, PECR, PIPOX, PLA2G12B, PPP4R3C, PRAP1, PROC, RBMY1D,
RBMY1F, RBMY1J, RBP4, RFPL4B, RTP3, SEPHS2, SERPINA1, SERPIND1, SLC27A5, SLC2A2, SLC30A10, SLC38A3, SMLR1, SSX1, TF, THPO, TTC39C, UGT1A1, UGT1A3, UGT1A4, UGT2B10, UGT2B4, VTN, XYLB, ZNF511-PRAP1
